ST6GALNAC2 (Homo sapiens): relations recorded in curated interaction databases

ST6GALNAC2 interacts with ADGRL1 (HPRD) [PMID 10958799]; DDX39A (BioGRID) [PMID 32393512]; SMAD3 (BIND/IntAct/BioGRID) [PMID 15231748]; YWHAG (HPRD) [PMID 15324660].